Organism: Homo sapiens
Source: Human Reference Atlas ASCT+B tables
Organ: allen brain
References: Siletti, Kimberly et al. 2022. "Transcriptomic diversity of cell types across the adult human brain." bioRxiv. https://doi.org/10.1101/2022.10.12.511898; https://doi.org/10.1101/2022.10.12.511898

Gene markers (4):
- ANO2 (anoctamin 2)
- RP4-678D15.1
- TRPC6 (transient receptor potential cation channel subfamily C member 6)
- TSHZ2 (teashirt zinc finger homeobox 2)

Cell type: Misc_167, allen brain
Located in: cerebral cortex
